inosine salvage
Saccharomyces cerevisiae S288C, Gene Ontology annotations

Any process that generates inosine, hypoxanthine riboside, from derivatives of it without de novo synthesis.

Identifier: GO:0006190
Parent terms: is a purine ribonucleoside salvage; is a inosine biosynthetic process
Aspect: biological process
Evidence codes: IBA biological aspect of ancestor; IEA electronic annotation; IMP mutant phenotype

Genes annotated directly (1):
- ISN1 (IMP 5'-nucleotidase): involved in, IMP PMID:12735798; IEA; IBA
